Curated Gene Ontology annotations of one organism
Evidence codes: EXP inferred from experiment; IDA direct assay; ISS sequence or structural similarity

5-hydroxymethyl-dUMP N-hydrolase activity (molecular function, GO:0070694)
- Mbur_1862 (Putative 2'-deoxynucleoside 5'-phosphate N-hydrolase 1): enables, ISS

cobalt ion binding (molecular function, GO:0050897)
- gpgP (Glucosyl-3-phosphoglycerate/mannosyl-3-phosphoglycerate phosphatase): enables, IDA PMID:16428406

homoserine O-acetyltransferase activity (molecular function, GO:0004414)
- metXA (Homoserine O-acetyltransferase): enables, EXP PMID:28581482

magnesium ion binding (molecular function, GO:0000287)
- gpgP: enables, IDA PMID:16428406

mannosyl-3-phosphoglycerate phosphatase activity (molecular function, GO:0050531)
- gpgP: enables, EXP PMID:16428406

nickel cation binding (molecular function, GO:0016151)
- gpgP: enables, IDA PMID:16428406

phosphatase activity (molecular function, GO:0016791)
- gpgP: enables, IDA PMID:16428406

deoxyribonucleoside monophosphate catabolic process (biological process, GO:0009159)
- Mbur_1862: involved in, ISS

Organism: Methanococcoides burtonii DSM 6242
